Organism: Homo sapiens
Source: Orphanet rare diseases and associated genes

Associated genes (2):
- COL11A2 (collagen type XI alpha 2 chain): disease-causing germline mutation(s)
- COL2A1 (collagen type II alpha 1 chain): candidate gene tested, (not yet assessed) PMID:16189708 PMID:21438135

Disease: Autosomal dominant otospondylomegaepiphyseal dysplasia
A rare, genetic, multiple congenital anomalies/dysmorphic syndrome characterized by craniofacial dysmorphism (midface hypoplasia, depressed nasal bridge, small nose with upturned tip, cleft palate, Pierre Robin sequence), bilateral, pronounced sensorineural hearing loss, and skeletal/joint anomalies (including spondyloepiphyseal dysplasia, arthralgia/arthropathy), in the absence of ocular abnormalities.
Identifier: ORPHA:166100
Parent terms: is a Spondyloepiphyseal dysplasia and spondyloepimetaphyseal dysplasia; is a Pierre Robin syndrome associated with collagen disease; is a Orofacial clefting syndrome; is a Multiple congenital anomalies/dysmorphic syndrome without intellectual disability; is a Rare syndromic genetic deafness; is a Type 11 collagen-related bone disorder; is a Genetic multiple congenital anomalies/dysmorphic syndrome without intellectual disability
